Organism: Homo sapiens
Source: ChEA3 tissue library, fibroblast
Content: genes co-expressed with the factor in samples of this tissue

Co-expressed genes (300):
STAG3L3, RPL23P4, PSMD7P1, RPS20P22, RPL5P20, RPL5P7, AP000797.2, AC006509.4, OR13I1P, PHF21A, MTCO1P15, IGBP1P1, RP11-368M16.6, LRRC74B, LRRC37A9P, CTA-246H3.11, RP4-613B23.5, TPGS1, POLN, KLHL6, VNN2, BPHL, RP11-113C12.2, DLEU1, MTFMT,
ETFBKMT, SIGLEC11, SLC22A20P, MCF2L2, LMBR1L, VPS37B, DNAJC14, RND3, TTC16, H3P16, RPSAP36, CFAP74, ACER3, DPY19L1P1, ZNF829, TYW1B, FAM86C2P, SRP19, M1AP, SFXN2, CEACAM1, ZNF626, RP11-124D2.7, REX1BD, RASGEF1A,
CGA, PPP5D1P, ATG10, ACP7, SPAG4, RP11-392P7.1, ARG2, MACROD2, ZC3H12D, CTD-3105H18.18, CYP2U1, NPY6RP, RPL24P4, DDX42, BEAN1, MSANTD1, TAF1L, SNRPGP2, DUSP19, BAZ2A, UBXN1, ZNF233, HERC2P5, TMEM213, MATK,
HERC2P8, CARHSP1, GFI1B, PDE6B, CTC-398G3.2, RPL5P23, RBM28, PLA2G4C, NIM1K, CBR4, ZIM3, NAPB, PMFBP1, SLC35D4, TDRD12, ZNF551, CSTL1, HSPA8P7, MYLK3, PMCHL1, HTR1D, FFAR4, SGSM1, LACTB, ZNF620,
LIX1, TCEA3, KCNE3, C12orf76, TRIM58, ITGA10, SAXO4, CYP27C1, BMS1P11, SLC35E4, DCAF11, PTCHD1, CIB2, CRYZL1, NIBAN3, ZNF587, NSMCE2, ST18, ATP5F1AP2, SIGLEC14, RP11-44F14.1, INO80C, KLHL36, SCN11A, DFFB,
PCDHA9, HTATIP2, PDP2, HSPA2, TULP3, P2RX7, SLC34A2, TRIM73, ABHD1, DNAAF1, UNC80, CYP2B7P, FAM221A, CDH17, EGFL8, POTEI, NFS1, METTL8, TNFRSF1B, SAG, MTBP, ODF2L, SERPINB10, NPAP1, PTPN14,
FCAR, SCIMP, PLEKHA1, STK33, PATJ, DFFA, ZNF843, MPPE1, CFAP69, RPS6KA5, RP11-548H18.2, KCNG4, KIF3A, WHAMMP2, PM20D2, GNRHR2, SYTL2, ZNF286B, CD84, NAIP, ZNF445, MPIG6B, RIMS2, RASGRP4, ASB18,
NDE1, SPOP, XPNPEP3, DZIP1, ATG9B, REXO1L1P, TTYH1, OPHN1, NECAB1, RPL7P23, ATP6V0D2, SLC16A7, INTU, CYP4B1, CXCL16, RP11-266L9.1, C12orf60, COL9A1, ZNF234, ADIPOQ, ZNF674, CAMK2D, RMP64, FBXL20, TOGARAM2,
TMEM145, SMYD4, WDR55, GPN2, GREB1, TRPV3, ZKSCAN1, HAMP, CROCCP3, SLC2A14, GFOD2, OPA3, SLC15A1, KLHL35, CCPG1, MRPL30, IPO5P1, CA5B, TRAPPC2, CBLL1, LY6G5B, LRP2BP, DET1, C1orf167, CCL22,
KLHL34, CSMD3, POMZP3, SLC47A1, VMA12, CACNG8, EYS, CCL28, PCDHA4, CEP19, FAXDC2, SLC2A5, RP11-461G12.2, CCDC27, RP11-644F5.10, OSBPL1A, SYT5, IGSF6, SULT1C2, AC110926.4, HRK, FRRS1L, SERPINA10, SCN2B, CCDC122,
CCDC125, SLC35A3, SMG1P7, AGO3, SPRED3, AHI1, FSIP2, ATP10B, INPP5B, ST8SIA5, CEP63, SMIM7, RP11-307A17.2, C1orf54, SLC60A1, KLRD1, RP11-153M7.3, KCNB1, ZFP14, PTAFR, FAM228B, ORC4, CLVS1, SARNP, CARM1LP,
ZNF471, LETM2, TMEM212, IRAK4, ACOT11, ZSCAN5A, SLX1B, DRC3, UBE2R2, HCN1, SDHAF4, NOPCHAP1, RHOXF2, SLC9B1, SFXN4, SMAD2, CYP46A1, NAA16, C4orf36, LRRC37B, CD209, FRK, PCNX4, RP11-437B10.1, HTN1

Transcription factor: ZNF37A (zinc finger protein 37A)
